Organism: Mus musculus
Source: Gene Ontology annotations
Aspect: biological process
Evidence codes: IBA biological aspect of ancestor; IDA direct assay; IEA electronic annotation; IGI genetic interaction; IMP mutant phenotype; ISO sequence orthology; ISS sequence or structural similarity; NAS non-traceable author statement

Genes annotated directly (20):
- Kcne1 (potassium voltage-gated channel, Isk-related subfamily, member 1): involved in, NAS PMID:25037568; IBA; IEA; ISO
- Wdr1 (WD repeat domain 1): acts upstream of or within, IMP PMID:24840128
- Akap9 (A kinase anchor protein 9): involved in, ISO
- Kcne4 (potassium voltage-gated channel, Isk-related subfamily, gene 4): involved in, IBA
- Cacna2d1 (calcium channel, voltage-dependent, alpha2/delta subunit 1): involved in, ISS; IEA; ISO
- Gja1 (gap junction protein, alpha 1): acts upstream of or within, IGI with Gja5 PMID:10969038; IMP PMID:10969038
- Scn1b (sodium channel, voltage-gated, type I, beta): involved in, IMP PMID:17884088
- Gja5 (gap junction protein, alpha 5): acts upstream of, IMP PMID:26786475 | acts upstream of or within, IGI with Gja1 PMID:10969038; IMP PMID:10969038
- Scn4b (sodium channel, type IV, beta): involved in, IBA; IEA; ISO
- Nos1ap (nitric oxide synthase 1 (neuronal) adaptor protein): involved in, IEA; ISO
- Ank2 (ankyrin 2, brain): involved in, ISO
- Kcne3 (potassium voltage-gated channel, Isk-related subfamily, gene 3): involved in, IBA
- Cav3 (caveolin 3): involved in, IEA; ISO
- Zmpste24 (zinc metallopeptidase, STE24): acts upstream of or within, IMP PMID:27799555
- Snta1 (syntrophin, acidic 1): involved in, ISO
- Kcnq1 (potassium voltage-gated channel, subfamily Q, member 1): involved in, IMP PMID:11226272; NAS PMID:25037568; IEA; ISO
- Kcnh2 (potassium voltage-gated channel, subfamily H (eag-related), member 2): acts upstream of or within, IDA (regulates ventricular cardiac muscle cell membrane repolarization) PMID:10843886 | involved in, IBA; ISO
- Kcne5 (potassium voltage-gated channel subfamily E regulatory subunit 5): involved in, IBA; IEA; ISO
- Kcne2 (potassium voltage-gated channel, Isk-related subfamily, gene 2): acts upstream of or within, IMP (regulates ventricular cardiac muscle cell membrane repolarization) PMID:18603586 | involved in, IBA; ISO
- Scn5a (sodium channel, voltage-gated, type V, alpha): involved in, IEA; ISO

Complexes and other annotated entities (1):
- KCNQ1-KCNE1 I(Ks) channel complex: involved in, NAS PMID:25037568

Further genes annotated to more specific terms (2):
Casq2, Rnf207

GO term: regulation of ventricular cardiac muscle cell membrane repolarization
Any process that modulates the establishment or extent of a membrane potential in the polarizing direction towards the resting potential in a ventricular cardiomyocyte.
Identifier: GO:0060307
Synonyms: regulation of ventricular cardiac muscle cell repolarization; regulation of ventricular cardiomyocyte membrane repolarization
Parent terms: is a regulation of cardiac muscle cell membrane repolarization
Regulates: regulates ventricular cardiac muscle cell membrane repolarization
Child terms with annotated genes: regulation of membrane repolarization during ventricular cardiac muscle cell action potential (3)
